GO term: cytochrome complex assembly
Species: Candida tropicalis MYA-3404
Database: Gene Ontology annotations
Description: The aggregation, arrangement and bonding together of a cytochrome complex. A cytochrome complex is a protein complex in which at least one of the proteins is a cytochrome, i.e. a heme-containing protein involved in catalysis of redox reactions.
Identifier: GO:0017004
Parent terms: is a protein-containing complex assembly
Child terms with annotated genes: respiratory chain complex IV assembly (1); cytochrome c-heme linkage (1)
Aspect: biological process
Evidence codes: IEA electronic annotation

Genes annotated directly: acts upstream of or within, IEA (5):
CTRG_01873, CTRG_02083, CTRG_03255, CTRG_03713, CTRG_05367

Further genes annotated to more specific terms (2):
- CYC3 (holocytochrome c synthase)
- SCO1 (Cu-binding protein)
